Organism: Mus musculus
Source: SMPDB, Enrichment Map gene sets
Note: members projected from human orthologs

Genes (40):
Abcc8, Abcc9, Adrb1, Atp1a1, Atp1a2, Atp1a3, Atp1b1, Atp1b2, Atp1b3, Atp2a2, Cacna1c, Cacna1g, Cacna1h, Cacna2d2, Cacnb1, Chrm2, Dlg1, Hcn4, Kcna5, Kcnd3, Kcne1, Kcne2, Kcnh2, Kcnj11, Kcnj2,
Kcnj3, Kcnj4, Kcnj5, Kcnj8, Kcnk1, Kcnq1, Prkaca, Prkar1a, Ryr2, Scn5a, Slc8a1, Snta1, Sntb1, Sntb2, Tpm2

Pathway: Atenolol Action Pathway
Identifier: SMP0000298
